# PMC2390572__F8

Organism: Homo sapiens
Source: Harmonizome dataset PFOCR Pathway Figure Associations 2023
Set type: pathway

Major pathways affected by TFIIS knockdown in MCF7 (Pathway Figure Optical Character Recognition, )

Genes (28):
- AR (androgen receptor)
- BLZF1 (basic leucine zipper nuclear factor 1)
- BRD2 (bromodomain containing 2)
- CDKN2A (cyclin dependent kinase inhibitor 2A)
- CFHR4 (complement factor H related 4)
- CFI (complement factor I)
- FGFR3 (fibroblast growth factor receptor 3)
- GTF2B (general transcription factor IIB)
- HIP1 (huntingtin interacting protein 1)
- IRAK1 (interleukin 1 receptor associated kinase 1)
- KITLG (KIT ligand)
- MDH1 (malate dehydrogenase 1)
- MYC (MYC proto-oncogene, bHLH transcription factor)
- MYCN (MYCN proto-oncogene, bHLH transcription factor)
- NRP2 (neuropilin 2)
- PLXNA3 (plexin A3)
- RPL18 (ribosomal protein L18)
- RPL21 (ribosomal protein L21)
- RPL23 (ribosomal protein L23)
- RPL27 (ribosomal protein L27)
- RPL35 (ribosomal protein L35)
- RPL41 (ribosomal protein L41)
- RPS23 (ribosomal protein S23)
- SERPINB5 (serpin family B member 5)
- SLC25A19 (solute carrier family 25 member 19)
- SMARCA4 (SWI/SNF related BAF chromatin remodeling complex subunit ATPase 4)
- SMARCC2 (SWI/SNF related BAF chromatin remodeling complex subunit C2)
- TP53 (tumor protein p53)

Study: PMC2390572
Link: https://pfocr.wikipathways.org/figures/PMC2390572__F8.html
